Organism: Xenopus tropicalis
Source: Gene Ontology annotations
Aspect: biological process
Evidence codes: IBA biological aspect of ancestor; IEA electronic annotation; ISS sequence or structural similarity

Genes annotated directly (2):
- chmp7 (charged multivesicular body protein 7): acts upstream of or within, ISS
- pik3r4 (phosphoinositide-3-kinase regulatory subunit 4): acts upstream of or within, IEA | involved in, IBA

Genes annotated directly: involved in, IBA (6):
becn1, chmp1a, chmp1b, chmp2a, chmp2b, chmp3

Further genes annotated to more specific terms (14):
- vps28 (vacuolar protein sorting 28 homolog)
- snf8 (SNF8, ESCRT-II complex subunit)
- stam (signal transducing adaptor molecule)
- vps36 (vacuolar protein sorting 36 homolog)
- chmp4c (charged multivesicular body protein 4C)
- vta1 (vesicle (multivesicular body) trafficking 1)
- vps25 (vacuolar protein sorting 25 homolog)
- ptpn23 (protein tyrosine phosphatase, non-receptor type 23)
- tmem50b (transmembrane protein 50B)
- tmem50a (transmembrane protein 50A)
- chmp6 (charged multivesicular body protein 6)
- chmp4b (charged multivesicular body protein 4B)
- leprot (leptin receptor overlapping transcript)
- chmp5 (charged multivesicular body protein 5)

GO term: late endosome to vacuole transport
The directed movement of substances from late endosomes to the vacuole. In yeast, after transport to the prevacuolar compartment, endocytic content is delivered to the late endosome and on to the vacuole. This pathway is analogous to endosome to lysosome transport.
Identifier: GO:0045324
Parent terms: is a vacuolar transport; is a vesicle-mediated transport
Child terms with annotated genes: late endosome to vacuole transport via multivesicular body sorting pathway (14)
